Post-translational modification: synthesis of GPI-anchored proteins
Rattus norvegicus, Reactome, Enrichment Map gene sets

Identifier: 10184497
Note: members projected from human orthologs

Genes (85):
Bst1, Lypd8, Ntm, Pgap1, Thy1, Pigw, Pigl, Lypd6b, Cd109, Lsamp, Gpaa1, Meltf, Alpi, Cntn3, Ly6h, Prnd, Lypd4, Ly6g6d, Cntn5, Pigg, Lypd3, Pigt, Spaca4, Sprn, Prss41,
Tecta, Fcgr3a, Piga, Prss21, Izumo1r, Lypd5, Plaur, Pigs, Alpp, Pigq, Ly6d, Pigc, Pigp, Otoa, Vnn1, Cntn4, Art4, Ceacam6, Cpm, Pigm, Psg29, Negr1, Pigu, Cgm4, Folr2,
Alpl, Ly6k, Pigb, Pigv, Art3, Dpm2, Ly6e, Pigx, Nrn1, Ly6g6c, Gp2, Plet1, Msln, Reck, Cd52, Dpm1, Pigh, Psgb1, Xpnpep2, Psca, Dpm3, Pign, Tex101, Akp3, Lypd2,
Gpihbp1, Tectb, Pigk, Rtn4rl2, Ceacam1, Lypd1, Mdga1, Opcml, Gpld1, Pigf
